microRNA set: Ctsd
Species: Mus musculus
Database: miEAA, miRTarBase mature

microRNAs (1):
- mmu-miR-541-5p
